Organism: Homo sapiens
Source: Harmonizome dataset HMDB Metabolites of Enzymes
Set type: metabolite
Association: protein-metabolite associations by manual literature curation
Measurement: association by literature curation

Genes (34):
APOA1, APOA4, APOA5, APOB, APOC3, APOE, CD36, CEL, CES1, CETP, CPT1A, CPT1B, CPT2, DGAT1, DGAT2, LIPA, LIPC, LIPE, LIPF, LIPG, LPL, MGLL, MOGAT1, MOGAT2, MOGAT3,
MTTP, P4HB, PLB1, PNLIP, PNLIPRP1, PNLIPRP2, PNPLA3, PNPLA4, SLC27A1

Set: TG(22:1(13Z)/22:6(4Z,7Z,10Z,13Z,16Z,19Z)/22:6(4Z,7Z,10Z,13Z,16Z,19Z))
Link: http://www.hmdb.ca/metabolites/HMDB51899
